Organism: Gallus gallus
Source: Gene Ontology annotations
Aspect: cellular component
Evidence codes: IBA biological aspect of ancestor; IEA electronic annotation; ISS sequence or structural similarity

Genes annotated directly (4):
- HNRNPU (heterogeneous nuclear ribonucleoprotein U): part of, IEA
- CSDE1 (cold shock domain containing E1): part of, IBA; IEA
- IGF2BP1 (insulin like growth factor 2 mRNA binding protein 1): part of, IEA; ISS
- YBX1 (Y-box binding protein 1): part of, IEA

GO term: CRD-mediated mRNA stability complex
A protein complex that binds to, and promotes stabilization of, mRNA molecules containing the coding region instability determinant (CRD). In human, it may consist of IGF2BP1, HNRNPU, SYNCRIP/HNRNPQ, YBX1, and DHX9.
Identifier: GO:0070937
Synonyms: coding-region determinant of instability-mediated mRNA stability complex; coding-region instability determinant -mediated mRNA stability complex
Parent terms: is a intracellular protein-containing complex
